Relations of Homo sapiens MPZ in MSigDB transcription factor motif sets, through Pathway Commons

MPZ has its expression controlled by FOXO4; HNF1A; LEF1; NR3C1; PGR; SOX9; SRY; TEAD1.